# absent primitive endoderm

Organism: Mus musculus
Source: Mouse Genome Informatics, Mammalian Phenotype annotations of single-gene genotypes

absence of the transient thin monolayer of cuboidal cells that comprise the lower layer of the bilaminar embryonic disk; the hypoblast cells contribute to several extraembryonic structures, but do not contribute to the embryo

Genes whose perturbation gives this phenotype (7):
- Fgfr2 (fibroblast growth factor receptor 2): Fgfr2<tm1Lni>/Fgfr2<tm1Lni> PMID:9560232
- Atp2b1 (ATPase, Ca++ transporting, plasma membrane 1): Atp2b1<tm1b(KOMP)Wtsi>/Atp2b1<tm1b(KOMP)Wtsi>
- Nanog (Nanog homeobox): Nanog<Gt(D042B07)Wrst>/Nanog<Gt(D042B07)Wrst> PMID:20435031; Nanog<Gt(D047A12)Wrst>/Nanog<Gt(D047A12)Wrst> PMID:20435031
- Prim1 (DNA primase, p49 subunit): Prim1<em1(IMPC)J>/Prim1<em1(IMPC)J>
- Med20 (mediator complex subunit 20): Med20<em1(IMPC)J>/Med20<em1(IMPC)J>
- Dctn6 (dynactin 6): Dctn6<em1(IMPC)J>/Dctn6<em1(IMPC)J>
- Gata6 (GATA binding protein 6): Gata6<tm2.2Sad>/Gata6<tm2.2Sad> PMID:25209243; Gata6<tm2.2Sad>/Gata6<+> PMID:24835466

Identifier: MP:0011185
Synonyms: absent hypoblast; absent PE; absent PrE; absent primary endoderm
Parent terms: is a abnormal primitive endoderm morphology
